# MATR3

Organism: Homo sapiens
Source: miEAA, NPInter precursor

microRNAs (9):
- hsa-mir-30c-1
- hsa-mir-6838
- hsa-mir-150
- hsa-mir-196a-2
- hsa-mir-448
- hsa-mir-148b
- hsa-mir-98
- hsa-mir-148a
- hsa-mir-206
